positive regulation of Schwann cell chemotaxis
Rattus norvegicus, Gene Ontology annotations

Any process that activates or increases the frequency, rate or extent of Schwann cell chemotaxis.

Identifier: GO:1904268
Synonyms: up regulation of Schwann cell chemotaxis; up-regulation of Schwann cell chemotaxis; upregulation of Schwann cell chemotaxis
Parent terms: is a positive regulation of chemotaxis; is a positive regulation of Schwann cell migration; is a regulation of Schwann cell chemotaxis
Regulates: positively regulates Schwann cell chemotaxis
Aspect: biological process
Evidence codes: IMP mutant phenotype

Genes annotated directly (1):
- Tiam1 (TIAM Rac1 associated GEF 1): involved in, IMP PMID:16203995
